GO term: dTDP biosynthetic process
Species: Escherichia coli K-12
Database: Gene Ontology annotations
Description: The chemical reactions and pathways resulting in the formation of dTDP, deoxyribosylthymine diphosphate (2'-deoxyribosylthymine5'-diphosphate).
Identifier: GO:0006233
Synonyms: dTDP anabolism; dTDP biosynthesis; dTDP formation; dTDP synthesis
Parent terms: is a pyrimidine deoxyribonucleoside diphosphate biosynthetic process; is a pyrimidine deoxyribonucleotide biosynthetic process; is a dTDP metabolic process
Aspect: biological process
Evidence codes: IBA biological aspect of ancestor; IDA direct assay; IEA electronic annotation; IMP mutant phenotype

Genes annotated directly (3):
- tmk (Tmk): acts upstream of or within, IDA PMID:8631667 | involved in, IMP PMID:6319360; IEA; IBA
- yghR (putative ATP-binding protein YghR): involved in, IBA
- yghT (putative ATP-binding protein YghT): involved in, IBA
